# chr2

Organism: Homo sapiens
Source: Enrichr library Chromosome Location hg19
Set type: genes lying in a chromosome band
Resource: http://hgdownload.cse.ucsc.edu/downloads.html

Genes (1750):
AAK1, AAMP, ABCA12, ABCB11, ABCB6, ABCG5, ABCG8, ABHD1, ABI2, ACADL, ACKR3, ACMSD, ACOXL, ACOXL-AS1, ACP1, ACSL3, ACTG2, ACTR1B, ACTR2, ACTR3, ACTR3BP2, ACVR1, ACVR1C, ACVR2A, ACYP2,
ADAM17, ADAM23, ADCY3, ADD2, ADGRF3, ADI1, ADRA2B, AFF3, AFTPH, AGAP1, AGAP1-IT1, AGBL5, AGBL5-AS1, AGFG1, AGPS, AGXT, AHCTF1P1, AHSA2P, AKAP19, ALK, ALKAL2, ALLC, ALMS1, ALMS1-IT1, ALMS1P1,
ALPG, ALPI, ALPP, ALS2, AMER3, AMMECR1L, ANAPC1, ANAPC1P1, ANKAR, ANKMY1, ANKRD20A8P, ANKRD23, ANKRD30BL, ANKRD36, ANKRD36B, ANKRD36BP2, ANKRD36C, ANKRD39, ANKRD44, ANKRD44-IT1, ANKRD53, ANKZF1, ANO7, ANTXR1, ANXA4,
AOX1, AOX3P-AOX2P, AP1S3, APLF, APOB, AQP12A, AQP12B, ARHGAP15, ARHGAP25, ARHGEF33, ARHGEF4, ARID5A, ARL4C, ARL5A, ARL6IP6, ARMC9, ARPC2, ASAP2, ASB1, ASB18, ASB3, ASIC4, ASNSD1, ASPRV1, ASTL,
ASXL2, ATAD2B, ATF2, ATG16L1, ATG4B, ATG9A, ATIC, ATL2, ATOH8, ATP5MC3, ATP6V1B1, ATP6V1B1-AS1, ATP6V1C2, ATP6V1E2, ATRAID, AUP1, B3GALT1, B3GNT2, B3GNT7, BABAM2, BABAM2-AS1, BARD1, BAZ2B, BBS5, BCL11A,
BCL2L11, BCS1L, BIN1, BIRC6, BIRC6-AS2, BMP10, BMPR2, BOK, BOK-AS1, BOLA3, BOLA3-DT, BOLL, BUB1, BZW1, C1D, C1GALT1C1L, C1QL2, C2orf15, C2orf42, C2orf66, C2orf68, C2orf69, C2orf72, C2orf76, C2orf78,
C2orf80, C2orf81, C2orf92, CAB39, CACNB4, CAD, CALCRL, CALM2, CAMKMT, CAPG, CAPN10, CAPN10-DT, CAPN13, CAPN14, CARF, CASP10, CASP8, CATIP, CATIP-AS1, CATIP-AS2, CATSPERT, CAVIN2, CCDC121, CCDC138, CCDC140,
CCDC141, CCDC142, CCDC148, CCDC148-AS1, CCDC150, CCDC74A, CCDC74B, CCDC85A, CCDC88A, CCDC93, CCL20, CCNT2, CCNT2-AS1, CCNYL1, CCT4, CCT7, CD207, CD28, CD302, CD8A, CD8B, CD8B2, CDC42EP3, CDCA7, CDK15,
CDK5R2, CDKL4, CDRT15P3, CEBPZ, CEBPZOS, CENPA, CENPO, CEP68, CERKL, CERS6, CERS6-AS1, CFAP210, CFAP221, CFAP36, CFAP65, CFC1, CFC1B, CFLAR, CFLAR-AS1, CGREF1, CHAC2, CHCHD5, CHMP3, CHN1, CHPF,
CHRNA1, CHRND, CHRNG, CHST10, CIAO1, CIB4, CIMIP2C, CIMIP5, CIMIP6, CIRSR, CKAP2L, CLASP1, CLEC4F, CLHC1, CLIP4, CLK1, CMKLR2, CMKLR2-AS, CMPK2, CNGA3, CNNM3, CNNM4, CNOT11, CNOT9, CNPPD1,
CNRIP1, CNTNAP5, COA5, COBLL1, COL3A1, COL4A3, COL4A4, COL5A2, COL6A3, COLEC11, COMMD1, COPS7B, COPS8, COPS9, COQ10B, COX5B, COX7A2L, CPO, CPS1, CPS1-IT1, CPSF3, CRACDL, CREB1, CREG2, CRIM1,
CRIPT, CRYBA2, CRYGA, CRYGB, CRYGC, CRYGD, CSRNP3, CTDSP1, CTLA4, CTNNA2, CUL3, CWC22, CXCR1, CXCR2, CXCR2P1, CXCR4, CYBRD1, CYP1B1, CYP1B1-AS1, CYP20A1, CYP26B1, CYP27A1, CYP27C1, CYP4F30P, CYP4F62P,
CYRIA, CYS1, CYTIP, CYTOR, D2HGDH, DAPL1, DARS1, DARS1-AS1, DAW1, DBI, DBIL5P2, DCAF17, DCDC2C, DCTN1, DCTN1-AS1, DDX1, DDX11L2, DDX18, DEMA1, DES, DGKD, DGUOK, DGUOK-AS1, DHFRP3, DHRS9,
DHX57, DIRC1, DIRC3, DIRC3-AS1, DIS3L2, DLX1, DLX2, DLX2-DT, DNAAF10, DNAH6, DNAH7, DNAJB2, DNAJB3P, DNAJC10, DNAJC27, DNAJC27-AS1, DNAJC5G, DNER, DNMT3A, DNPEP, DOCK10, DOK1, DPP10, DPP10-AS1, DPP10-AS3,
DPP4, DPY30, DPYSL5, DQX1, DRC1, DRC11, DTNB, DTYMK, DUSP11, DUSP19, DUSP2, DUSP28, DYNC1I2, DYNC2LI1, DYSF, DYTN, E2F6, ECEL1, ECEL1P2, ECRG4, EDAR, EEF1B2, EFEMP1, EFHD1, EFR3B,
EGR4, EHBP1, EHD3, EIF2AK2, EIF2AK3, EIF2B4, EIF4E2, EIF5B, EIPR1, ELMOD3, EMILIN1, EML4, EML6, EMX1, EN1, EPAS1, EPB41L5, EPC2, EPCAM, EPHA4, ERBB4, ERCC3, ERFE, ERICH2, ERLEC1,
ERMN, ESPNL, ETAA1, EVA1A, EVX2, EXOC6B, FABP1, FAHD2A, FAHD2B, FAHD2CP, FAM110C, FAM117B, FAM124B, FAM138B, FAM161A, FAM168B, FAM171B, FAM178B, FAM201B, FAM228A, FAM228B, FAM237A, FAM95A, FANCL, FAP,
FAR2P1, FAR2P2, FARP2, FARSB, FASTKD1, FASTKD2, FBLN7, FBXO11, FBXO36, FBXO41, FBXO48, FER1L5, FEV, FEZ2, FHL2, FIGLA, FIGN, FKBP1B, FKBP7, FLACC1, FLJ31356, FLJ33534, FLJ42351, FMNL2, FN1,
FNDC4, FOSL2, FOXD4L1, FOXI3, FOXN2, FRZB, FSHR, FSIP2, FSIP2-AS1, FTCDNL1, FTH1P3, FUNDC2P2, FZD5, FZD7, G6PC2, GACAT1, GACAT3, GAD1, GAL3ST2, GALM, GALNT13, GALNT14, GALNT3, GALNT5, GAREM2,
GBX2, GCA, GCC2, GCC2-AS1, GCFC2, GCG, GCKR, GCSHP3, GDF7, GEMIN6, GEN1, GFPT1, GGCX, GGT8P, GIGYF2, GKN1, GKN2, GLB1L, GLI2, GLS, GMCL1, GMPPA, GNLY, GORASP2, GPAT2,
GPATCH11, GPBAR1, GPC1, GPD2, GPN1, GPR148, GPR155, GPR17, GPR35, GPR39, GPR45, GPR55, GPR75, GPR75-ASB3, GRASLND, GRB14, GREB1, GRHL1, GTF2A1L, GTF3C2, GTF3C2-AS1, GTF3C3, GULP1, GYPC, HAAO,
HADHA, HADHB, HAGLR, HAGLROS, HAT1, HDAC4, HDLBP, HEATR5B, HECW2, HES6, HIBCH, HJURP, HK2, HNMT, HNRNPA3, HNRNPLL, HOXD-AS2, HOXD1, HOXD10, HOXD11, HOXD12, HOXD13, HOXD3, HOXD4, HOXD8,
HOXD9, HPCAL1, HS1BP3, HS1BP3-IT1, HS6ST1, HSPD1, HSPE1, HSPE1-MOB4, HTR2B, HTRA2, HYCC2, IAH1, ICA1L, ICOS, ID2, ID2-AS1, IDH1, IDH1-AS1, IFIH1, IFT172, IFT54, IFT70A, IFT70B, IGFBP2, IGFBP5,
IHH, IKZF2, IL18R1, IL18RAP, IL1A, IL1B, IL1R1, IL1R2, IL1RN, IL33R, IL36A, IL36B, IL36G, IL36R, IL36RN, IL37, IL38, ILKAP, IMMT, IMP4, ING5, INHA, INHBB, INO80B, INO80B-WBP1,
INO80D, INPP1, INPP4A, INPP5D, INSIG2, IRS1, ITGA4, ITGA6, ITGAV, ITGB1BP1, ITGB6, ITM2C, ITPRID2, ITPRIPL1, ITSN2, IWS1, KANSL1L, KANSL3, KCMF1, KCNE4, KCNF1, KCNG3, KCNH7, KCNIP3, KCNJ13,
KCNJ3, KCNK12, KCNK3, KCNS3, KCTD18, KDM3A, KHK, KIAA2012, KIDINS220, KIF1A, KIF3C, KIF5C, KLF11, KLF7, KLHL23, KLHL29, KLHL30, KLHL41, KRCC1, KRTCAP3, KYNU, LANCL1, LANCL1-AS1, LAPTM4A, LBH,
LBX2, LBX2-AS1, LCLAT1, LCT, LDAH, LGALSL, LHCGR, LIMS1, LIMS2, LIMS3, LIMS3-LOC440895, LIMS4, LINC00276, LINC00298, LINC00299, LINC00309, LINC00342, LINC00471, LINC00486, LINC00487, LINC00570, LINC00607, LINC00608, LINC00954, LINC01087,
LINC01090, LINC01101, LINC01102, LINC01103, LINC01104, LINC01106, LINC01107, LINC01114, LINC01115, LINC01116, LINC01117, LINC01118, LINC01119, LINC01120, LINC01121, LINC01122, LINC01123, LINC01124, LINC01126, LINC01127, LINC01143, LINC01159, LINC01173, LINC01191, LINC01237,
LINC01238, LINC01246, LINC01247, LINC01248, LINC01249, LINC01250, LINC01280, LINC01291, LINC01304, LINC01305, LINC01317, LINC01318, LINC01320, LINC01376, LINC01381, LINC01412, LINC01460, LINC01473, LINC01494, LINC01593, LINC01594, LINC01614, LINC01628, LINC01790, LINC01792,
LINC01793, LINC01796, LINC01797, LINC01798, LINC01799, LINC01800, LINC01804, LINC01806, LINC01812, LINC01813, LINC01814, LINC01815, LINC01816, LINC01819, LINC01821, LINC01822, LINC01828, LINC01829, LINC01831, LINC01832, LINC01851, LINC01854, LINC01856, LINC01867, LINC01873,
LINC01876, LINC01877, LINC01878, LINC01881, LINC01884, LINC01907, LINC01913, LINC01914, LINC01920, LINC01923, LINC01931, LINC01934, LINC01935, LINC01939, LINC01940, LINC01954, LINC01960, LINC01963, LINC02245, LINC02898, LINC03124, LINC03156, LIPT1, LMAN2L, LNPK,
LOC100129175, LOC100129434, LOC100130451, LOC100130452, LOC100130691, LOC100132215, LOC100144595, LOC100271832, LOC100286922, LOC100287010, LOC100288570, LOC100288911, LOC100499194, LOC100505716, LOC100505736, LOC100505774, LOC100505984, LOC100506076, LOC100506123, LOC100506124, LOC100506142, LOC100506274, LOC100506474, LOC100506797, LOC100507006,
LOC100507334, LOC100507443, LOC100507600, LOC100996693, LOC101060091, LOC101060391, LOC101805491, LOC101926913, LOC101927027, LOC101927043, LOC101927050, LOC101927053, LOC101927055, LOC101927070, LOC101927142, LOC101927196, LOC101927402, LOC101927482, LOC101927596, LOC101927661, LOC101927709, LOC101927795, LOC101927865, LOC101927881, LOC101927884,
LOC101927907, LOC101927948, LOC101927960, LOC101927967, LOC101927987, LOC101928020, LOC101928103, LOC101928111, LOC101928161, LOC101928185, LOC101928222, LOC101928273, LOC101928371, LOC101928386, LOC101928403, LOC101928881, LOC101929231, LOC101929282, LOC101929319, LOC101929452, LOC101929512, LOC101929532, LOC101929551, LOC101929570, LOC101929596,
LOC101929633, LOC101929680, LOC101929715, LOC101929753, LOC101929882, LOC101929926, LOC102723824, LOC102724058, LOC102724579, LOC102724691, LOC102724849, LOC105373352, LOC105373394, LOC105373496, LOC105373553, LOC105373562, LOC105373609, LOC105373656, LOC105373764, LOC105373782, LOC105373805, LOC105373876, LOC105373878, LOC105374389, LOC105374820,
LOC105616981, LOC105747689, LOC150776, LOC150935, LOC151174, LOC151484, LOC200772, LOC284950, LOC285000, LOC285043, LOC285074, LOC285095, LOC339803, LOC339807, LOC375196, LOC400940, LOC440895, LOC440910, LOC440934, LOC442028, LOC643072, LOC643387, LOC646736, LOC646743, LOC654342,
LOC654841, LOC728730, LOC729224, LOC730100, LOC90784, LOC93463, LONRF2, LOXL3, LPIN1, LRATD1, LRP1B, LRP2, LRPPRC, LRRFIP1, LRRTM1, LRRTM4, LTBP1, LY75, LY75-CD302, LYG1, LYG2, LYPD1, LYPD6, LYPD6B, M1AP,
MAB21L4, MAIP1, MAL, MALL, MAP2, MAP3K19, MAP3K2, MAP3K20, MAP3K20-AS1, MAP4K3, MAP4K4, MAPRE3, MARCHF4, MARCHF7, MARCO, MARS2, MAT2A, MATN3, MBD5, MBOAT2, MCEE, MCFD2, MCM6, MDH1, MDH1B,
MED15P9, MEIS1, MEIS1-AS2, MEIS1-AS3, MEMO1, MERTK, METAP1D, METTL21A, METTL5, METTL8, MFF, MFSD2B, MFSD6, MGAT4A, MGAT5, MGC16025, MIR10B, MIR1244-1, MIR1244-2, MIR1244-3, MIR1244-4, MIR1245A, MIR1245B, MIR1246, MIR1258,
MIR128-1, MIR1301, MIR1302-3, MIR1302-4, MIR1471, MIR149, MIR153-1, MIR216A, MIR216B, MIR217, MIR217HG, MIR2355, MIR2467, MIR26B, MIR3125, MIR3126, MIR3127, MIR3128, MIR3129, MIR3130-1, MIR3130-2, MIR3131, MIR3132, MIR3133, MIR3606,
MIR3679, MIR3681, MIR3681HG, MIR3682, MIR375, MIR4261, MIR4262, MIR4263, MIR4264, MIR4265, MIR4266, MIR4267, MIR4268, MIR4269, MIR4426, MIR4429, MIR4430, MIR4431, MIR4432, MIR4432HG, MIR4433A, MIR4433B, MIR4434, MIR4435-1, MIR4435-2,
MIR4435-2HG, MIR4436A, MIR4436B1, MIR4436B2, MIR4437, MIR4438, MIR4439, MIR4440, MIR4441, MIR4444-1, MIR4444-2, MIR4757, MIR4765, MIR4771-1, MIR4771-2, MIR4772, MIR4773-1, MIR4773-2, MIR4774, MIR4775, MIR4776-1, MIR4776-2, MIR4777, MIR4778, MIR4779,
MIR4780, MIR4782, MIR4783, MIR4784, MIR4785, MIR4786, MIR5000, MIR5001, MIR5192, MIR548AD, MIR548AE1, MIR548AU, MIR548BA, MIR548F2, MIR548N, MIR548S, MIR558, MIR559, MIR5590, MIR561, MIR5696, MIR5702, MIR5703, MIR6071, MIR6512,
MIR6513, MIR663B, MIR6809, MIR6810, MIR6811, MIR6888, MIR7157, MIR7158, MIR7515, MIR7704, MIR7845, MIR8080, MIR8485, MIR933, MIR9500, MITD1, MLPH, MMADHC, MOB1A, MOB4, MOGAT1, MOGS, MORN2, MPHOSPH10, MPP4,
MPV17, MREG, MROH2A, MRPL19, MRPL30, MRPL33, MRPL35, MRPL44, MRPL53, MRPS5, MRPS9, MRPS9-AS1, MSGN1, MSH2, MSH2-OT1, MSH6, MSL3B, MSTN, MTA3, MTERF4, MTHFD2, MTIF2, MTLN, MTX2, MXD1,
MYADML, MYCN, MYCNOS, MYCNUT, MYL1, MYO1B, MYO3B, MYO7B, MYT1L, MYT1L-AS1, MZT2A, MZT2B, NAB1, NABP1, NAGK, NAT8, NAT8B, NBAS, NBEAL1, NCAPH, NCK2, NCKAP1, NCKAP5, NCOA1, NDUFA10,
NDUFAF7, NDUFB3, NDUFS1, NEB, NEMP2, NEU2, NEU4, NEURL3, NEUROD1, NFE2L2, NFU1, NGEF, NHEJ1, NIF3L1, NIFK, NIFK-AS1, NLRC4, NMI, NMS, NMUR1, NOC2LP2, NOL10, NOP58, NOSTRIN, NOTO,
NPAS2, NPHP1, NPPC, NR4A2, NRBP1, NRIR, NRP2, NRXN1, NT5C1B, NT5C1B-RDH14, NTSR2, NUCLEOLIN, NUP35, NXPH2, NYAP2, OBSL1, ODC1, OLA1, OR6B2, OR6B3, OR7E91P, ORC2, ORC4, ORMDL1, OSBPL6,
OSGEPL1, OSGEPL1-AS1, OSR1, OST4, OTOF, OTOS, OTX1, OXER1, PABPC1P2, PAIP2B, PANTR1, PAPOLG, PARD3B, PARTICL, PASK, PAX3, PAX8, PAX8-AS1, PCARE, PCBP1, PCBP1-AS1, PCGEM1, PCGF1, PCYOX1, PDCD1,
PDCL3, PDE11A, PDE1A, PDE6D, PDIA6, PDK1, PECR, PELI1, PER2, PEX13, PFN4, PGAP1, PGM5P3-AS1, PGM5P4-AS1, PHOSPHO2, PHOSPHO2-KLHL23, PID1, PIGF, PIKFYVE, PIRAT1, PJVK, PKDCC, PKP4, PKP4-AS1, PLA2R1,
PLAC9P1, PLB1, PLCD4, PLCL1, PLEK, PLEKHA3, PLEKHB2, PLEKHH2, PLEKHM3, PLGLA, PLGLB1, PLGLB2, PMS1, PNKD, PNO1, PNPT1, POLE4, POLR1A, POLR1B, POLR2D, POMC, POTEE, POTEF, POTEI, POTEJ,
POTEKP, POU3F3, PP14571, PPIG, PPIL3, PPM1B, PPM1G, PPP1CB, PPP1R1C, PPP1R21, PPP1R7, PPP3R1, PPP4R3B, PRADC1, PREB, PREPL, PRKAG3, PRKCE, PRKD3, PRKRA, PRLH, PROC, PROKR1, PROM2, PRORSD1P,
PRPF40A, PRR30, PRSS40A, PRSS56, PSD4, PSMD1, PSMD14, PSME4, PTCD3, PTH2R, PTMA, PTPN18, PTPN4, PTPRN, PTRHD1, PUM2, PUS10, PXDN, QPCT, QTMAN, R3HDM1, RAB10, RAB11FIP5, RAB17, RAB1A,
RAB3GAP1, RAB6C, RAB6C-AS1, RAB6D, RABL2A, RAD51AP2, RALB, RAMP1, RANBP2, RAPGEF4, RAPGEF4-AS1, RAPH1, RASGRP3, RBKS, RBM43, RBM44, RBM45, RBMS1, RDH14, REEP1, REG1A, REG1B, REG1CP, REG3A, REG3G,
REL, REL-DT, RESP18, RETREG2, RETSAT, REV1, RFTN2, RFX8, RGPD1, RGPD2, RGPD3, RGPD4, RGPD4-DT, RGPD5, RGPD6, RGPD8, RHBDD1, RHOB, RHOQ, RIF1, RMDN2, RMDN2-AS1, RMND5A, RN7SL832P, RNASEH1,
RNASEH1-DT, RND3, RNF103, RNF103-CHMP3, RNF144A, RNF149, RNF181, RNF25, RNPEPL1, RNU4ATAC, RNU6-2, ROCK2, ROSSALIND, RPE, RPIA, RPL23AP32, RPL23AP7, RPL31, RPL37A, RPRM, RPS27A, RPS7, RRM2, RSAD2, RTKN,
RTN4, RTP5, RUFY4, SAG, SAILR, SANBR, SAP130, SATB2, SATB2-AS1, SCARNA5, SCARNA6, SCG2, SCHLAP1, SCLY, SCN1A, SCN2A, SCN3A, SCN7A, SCN9A, SCRN3, SCTR, SDC1, SELENOI, SEMA4C, SEMA4F,
SEPTIN10, SEPTIN2, SERPINE2, SERTAD2, SESTD1, SF3B1, SF3B6, SFT2D3, SFTPB, SFXN5, SGO2, SGPP2, SH2D6, SH3BP4, SH3RF3, SH3RF3-AS1, SH3YL1, SILC1, SIX2, SIX3, SIX3-AS1, SLC11A1, SLC16A14, SLC19A3, SLC19A4P,
SLC1A4, SLC20A1, SLC23A3, SLC25A12, SLC30A3, SLC30A6, SLC35F5, SLC35F6, SLC38A11, SLC39A10, SLC3A1, SLC40A1, SLC4A10, SLC4A1AP, SLC4A3, SLC4A5, SLC5A6, SLC5A7, SLC66A3, SLC67A2, SLC8A1, SLC8A1-AS1, SLC9A2, SLC9A4, SMARCAL1,
SMC6, SMPD4, SMYD1, SMYD5, SNAR-H, SNED1, SNORA105A, SNORA105B, SNORA10B, SNORA112, SNORA115, SNORA36C, SNORA40B, SNORA41, SNORA70B, SNORA70F, SNORA70I, SNORA75, SNORA80B, SNORC, SNORD11, SNORD11B, SNORD132, SNORD20, SNORD3K,
SNORD51, SNORD53, SNORD53B, SNORD70, SNORD70B, SNORD82, SNORD89, SNORD92, SNORD94, SNRNP200, SNRNP27, SNRPG, SNTG2, SNX17, SOCS5, SOS1, SOWAHC, SOX11, SP100, SP110, SP140, SP140L, SP3, SP5, SP9,
SPAG16, SPAST, SPATA3, SPATA3-AS1, SPATA31H1, SPATS2L, SPC25, SPDYA, SPEG, SPHKAP, SPMIP9, SPOPL, SPP2, SPR, SPRED2, SPTBN1, SRBD1, SRD5A2, SRSF7, SSB, ST3GAL5, ST3GAL5-AS1, ST6GAL2, STAM2, STAMBP,
STARD7, STARD7-AS1, STAT1, STAT4, STEAP3, STEAP3-AS1, STK11IP, STK16, STK17B, STK25, STK36, STK39, STON1, STON1-GTF2A1L, STPG4, STRADB, STRN, SUCLG1, SULT1C2, SULT1C3, SULT1C4, SULT1C5P, SULT6B1, SUMO1, SUPT7L,
TACR1, TAF1B, TANC1, TANK, TBC1D8, TBC1D8-AS1, TBR1, TCF23, TCF7L1, TDRD15, TEKT4, TESHL, TET3, TEX261, TEX41, TEX44, TFCP2L1, TFPI, TGFA, TGFA-IT1, TGFBRAP1, TGOLN2, THADA, THAP4, THNSL2,
THSD7B, THUMPD2, TIA1, TIGD1, TIMCC, TLK1, TLX2, TM4SF20, TMBIM1, TMEFF2, TMEM127, TMEM131, TMEM150A, TMEM163, TMEM169, TMEM17, TMEM177, TMEM178A, TMEM18, TMEM182, TMEM185B, TMEM198, TMEM214, TMEM237, TMEM247,
TMEM37, TMEM87B, TMSB10, TNFAIP6, TNP1, TNS1, TOGARAM2, TP53I3, TPO, TPRKB, TRABD2A, TRAK2, TRAPPC12, TRIB2, TRIM43, TRIM43B, TRIM54, TRIP12, TRMT61B, TRPM8, TSGA10, TSLIG2, TSLIG3A, TSN, TSPYL6,
TTC21B, TTC21B-AS1, TTC27, TTC31, TTC32, TTC7A, TTL, TTLL4, TTN, TTN-AS1, TUBA3D, TUBA3E, TUBA4A, TUBA4B, TWIST2, TXNDC9, TYW5, UBE2E3, UBE2F, UBE2F-SCLY, UBR3, UBXN2A, UBXN4, UCN, UGGT1,
UGP2, UGT1A1, UGT1A10, UGT1A3, UGT1A4, UGT1A5, UGT1A6, UGT1A7, UGT1A8, UGT1A9, UNC50, UNC80, UPP2, USP34, USP37, USP39, USP40, UXS1, VAMP5, VAMP8, VAX2, VIL1, VIT, VMA22, VPS54,
VRK2, VSNL1, VWA3B, VWC2L, VWC2L-IT1, WASH2P, WBP1, WDCP, WDFY1, WDPCP, WDR12, WDR33, WDR35, WDR43, WDR54, WDR75, WDSUB1, WIPF1, WNT10A, WNT6, XDH, XIRP2, XIRP2-AS1, XPO1, XRCC5,
YIPF4, YPEL5, YWHAQ, YY1P2, ZAP70, ZC3H15, ZC3H6, ZC3H8, ZDBF2, ZEB2, ZEB2-AS1, ZFAND2B, ZFP36L2, ZNF142, ZNF2, ZNF285CP, ZNF385B, ZNF512, ZNF513, ZNF514, ZNF638, ZNF804A, ZNG1B, ZRANB3, ZSWIM2
